Pathway: HDL assembly
Species: Rattus norvegicus
Database: Reactome, Enrichment Map gene sets
Identifier: 10185201
Note: members projected from human orthologs

Genes (7):
- A2m (alpha-2-macroglobulin)
- Abca1 (ATP binding cassette subfamily A member 1)
- Apoa1 (apolipoprotein A1)
- Bmp1 (bone morphogenetic protein 1)
- Prkaca (protein kinase cAMP-activated catalytic subunit alpha)
- Prkacb (protein kinase cAMP-activated catalytic subunit beta)
- Zdhhc8 (zDHHC palmitoyltransferase 8)
